Organism: Gallus gallus
Source: Gene Ontology annotations
Aspect: biological process
Evidence codes: IEA electronic annotation

Genes annotated directly: involved in, IEA (5):
- SEH1L (SEH1 like nucleoporin)
- AKAP9 (A-kinase anchoring protein 9)
- MIOS (meiosis regulator for oocyte development)
- DLG1 (discs large MAGUK scaffold protein 1)
- EZR (ezrin)

Further genes annotated to more specific terms (40):
RAB11A, DLG2, LMNB1, AKIRIN2, AP3D1, PCM1, LMNA, STX3, GRIP1, GRIP2, RCC2, CACNG3, CACNG2, RAPSN, IPO9, FXR1, ERBB4, EXOC4, HMP19, LHFPL4, A0A8V1ABB1, NSG1, VWC2, DZIP1, NDC1,
NETO1, LGI1, C1QL2, KLHL21, SCRIB, LMNB2, LRRC7, RAB8A, MZT1, NETO2, LMNAL, SPAG17, ERBB2, C1QL3, VPS35

GO term: protein-containing complex localization
A localization process that acts on a protein complex; the complex is transported to, or maintained in, a specific location.
Identifier: GO:0031503
Synonyms: establishment and maintenance of protein complex localization; protein complex localisation
Parent terms: is a macromolecule localization
Child terms with annotated genes: proteasome localization (2); gamma-tubulin complex localization (1); chromosome passenger complex localization to spindle midzone (1); nuclear pore localization (6); chromosome passenger complex localization to kinetochore (1); neurotransmitter receptor transport (14); neurotransmitter receptor localization to postsynaptic specialization membrane (14); protein-containing complex localization to centriolar satellite (2); intramanchette transport (1)
